Disease: autosomal recessive intellectual developmental disorder 77
Species: Xenopus laevis
Database: Alliance of Genome Resources disease annotations
Description: An autosomal recessive intellectual developmental disorder that is characterized by global developmental delay with variably impaired cognitive development apparent from infancy and that has material basis in homozygous mutation in the CEP104 gene on chromosome 1p36.
Identifier: DOID:0081236
Synonyms: MRT77
Parent terms: is a autosomal recessive intellectual developmental disorder
Evidence codes: IEA electronic annotation

Associated genes (2):
- cep104.L (centrosomal protein 104kDa L homeolog): implicated via orthology, IEA based on CEP104 (Hsa)
- cep104.S (centrosomal protein 104kDa S homeolog): implicated via orthology, IEA based on CEP104 (Hsa)
